Organism: Homo sapiens
Source: Enrichr library Rummagene transcription factors
Set type: gene sets mined from supplementary tables of open-access papers
Resource: https://rummagene.com/

Genes (34):
- RAB3C (RAB3C, member RAS oncogene family)
- ASPHD1 (aspartate beta-hydroxylase domain containing 1)
- PTPRH (protein tyrosine phosphatase receptor type H)
- SEZ6L2 (seizure related 6 homolog like 2)
- RELL2 (RELT like 2)
- NALF2 (NALCN channel auxiliary factor 2)
- MEIS3P2 (Meis homeobox 3 pseudogene 2)
- SPTBN4 (spectrin beta, non-erythrocytic 4)
- AQP3 (aquaporin 3 (Gill blood group))
- P2RX5 (purinergic receptor P2X 5)
- CKMT1B (creatine kinase, mitochondrial 1B)
- BICDL1 (BICD family like cargo adaptor 1)
- MEIS3P1 (Meis homeobox 3 pseudogene 1)
- MAPK11 (mitogen-activated protein kinase 11)
- TRIM9 (tripartite motif containing 9)
- ADGRF1 (adhesion G protein-coupled receptor F1)
- FBXL15 (F-box and leucine rich repeat protein 15)
- ATP1A3 (ATPase Na+/K+ transporting subunit alpha 3)
- OGDHL (oxoglutarate dehydrogenase L)
- SYT14 (synaptotagmin 14)
- SMPD3 (sphingomyelin phosphodiesterase 3)
- CKMT1A (creatine kinase, mitochondrial 1A)
- UNC5A (unc-5 netrin receptor A)
- SLC68A1 (solute carrier family 68 member 1)
- SCG2 (secretogranin II)
- DNER (delta/notch like EGF repeat containing)
- KCNQ2 (potassium voltage-gated channel subfamily Q member 2)
- ACSL6 (acyl-CoA synthetase long chain family member 6)
- MEIS3 (Meis homeobox 3)
- KLK10 (kallikrein related peptidase 10)
- SYT7 (synaptotagmin 7)
- ATL1 (atlastin GTPase 1)
- MAPK8IP1 (mitogen-activated protein kinase 8 interacting protein 1)
- CELF4 (CUGBP Elav-like family member 4)

Gene list: PMC2883591-pgen.1000979.s003.xls-NRSF GENELISTS WitOut GeneSig g-Unnamed 1 REST
Study: PMC2883591
